CSRP1 (Homo sapiens): relations recorded in MSigDB transcription factor motif sets

CSRP1 has its expression controlled by SRF; TFDP1.